# ATOH1 (atonal bHLH transcription factor 1)

Organism: Homo sapiens
Source: ChEA3 tissue library, colon
Content: genes co-expressed with the factor in samples of this tissue

Co-expressed genes (300):
PRR15L, LXN, PCTP, RNF5, C1orf210, SUCLG1, DCAF6, C9orf152, ZNRF2, ABHD14B, CCL15-CCL14, CHMP6, MARCHF3, SQOR, CAAP1, RP11-77K12.1, PDSS2, GALT, AUP1, OXNAD1, ZNF706, PLPBP, NDUFA12, B3GNT8, SLC35A4,
TMEM98, PRSS3, PLPP6, COMMD7, GPR160, PEX16, LAMTOR1, ANG, NDUFA7, AC104532.2, ABCC11, CDK2AP2, BOLA3, AC011513.3, NXPE4, CCDC159, ATP23, RP4-613B23.5, MRPL34, ATP6V0D1, NUDT16L2P, RP11-20I23.3, RP11-80H5.5, REEP4, RNASE1,
FSAF1, RP11-26J3.4, SLC39A11, CXCL14, PPDPF, IQSEC2, B3GNT6, LGALS3, RDH5, ZNF606, MCEE, ATAT1, NPHP3-ACAD11, IL10RB, PIN1, COPE, COG1, TRIP4, BBS1, TMEM171, NDUFC2-KCTD14, NDUFB4, RP11-255H23.2, GSS, CST3,
RAB2A, TCN2, PIP4K2C, SIDT1, DHRS4, MKRN2OS, COA3, TMEM72, RP11-561C5.4, DAD1, TMSB4XP4, CRB3, BTD, SLC51B, ETFRF1, DCAKD, CCL28, SGSM3, GPR35, RPH3AL, SOX30, CYP39A1, FARS2, YIPF2, RBKS,
STAM2, MRPL43, MANSC1, RP11-371E8.4, ZNF226, DNAJC15, MAP1LC3A, PEX11B, C14orf119, UBE2L5, AP3S2, SPA17, ITM2C, OST4, NDUFA3, NDUFB6, SYNJ2BP-COX16, PEX14, GAL3ST2, F8A3, FAM3D, CISD1, ZFPL1, GNG5, TSTD1,
SLC29A3, GOLGA7, TMBIM4, TAPBPL, RNF146, DTNBP1, STX5, TBC1D10A, ALDH2, ATF1, OGDH, BLOC1S4, RNLS, EMC4, MPC1, MIF4GD, SCAMP2, ATP5MJ, PIK3R2, SMIM19, FAM120AOS, TMED5, OTUB1, ATP5PF, KGD4,
BIN3, POLR2I, PIGF, GLOD5, FUT6, TMEM143, CUX1, ZCCHC10, LRRC26, PARP3, SH3BGRL3, ZNF576, BRME1, TECR, LRRC24, BOLA2, TMEM134, SMAP1, SMIM15, TMEM69, C8orf82, POLD4, TAPBP, ANO7L1, RAB11B,
TMEM230, FAM177B, CPT2, SHD, BFAR, RPP25L, NAA38, FKBP2, NOL7, ZNF691, STARD5, PSMD10, PHGR1, PDLIM1, NDUFA10, MFSD8, PIN4, CAPN13, RBX1, RP11-404P21.8, TRIM3, CYTH1, RP11-849H4.2, SIRT7, RP11-244H3.4,
BORCS8-MEF2B, CDPF1, WDR83OS, CBLC, NDUFB10, COX6C, ABHD8, PPP1R7, RP11-196G11.1, RP5-874C20.8, PYY, BRK1, ARF3, WASH3P, TMEM176A, FAM162A, NBR2, DR1, ABHD13, COPS5, GARIN5A, CAMTA1, DHRS4L2, CNKSR1, C19orf53,
SPIB, PRAC1, FOLR2, RETREG3, HOXA3, CEACAM1, ANKMY1, MIEN1, ZNF767P, PRXL2B, DEGS2, FLYWCH2, ABHD11, CEACAM7, GPR34, STK16, ZDHHC13, RABGGTA, CIAPIN1, MTG1, MAT2B, USP30, NELFE, UFM1, DPAGT1,
COMMD3-BMI1, TSLIG1, PIGR, TCHP, IP6K2, TNFSF10, GRHL2, TENT2, SNURF, ISCA1, CTC-487M23.8, YIPF5, AIFM2, TMC4, FKBP1B, FXYD1, FPGT, ZFP64, TM9SF1, ADGRF3, ATP5IF1, ACADM, MS4A4A, LYPLA2, PRRG2,
RP11-977G19.10, DNAJC17, TMEM183A, SPIN2B, FDX1, TRPT1, C20orf96, ATP6AP1, ZBTB7C, CH507-9B2.1, METAP1, MTLN, OSGIN1, ST6GALNAC6, COA4, AC241585.1, TREX1, RNPC3, ACOT8, CCDC92B, SSH3, FEV, SPATA2L, AC138517.6, ATP5MF
